spermatid differentiation
Bos taurus, Gene Ontology annotations

The process whose specific outcome is the progression of a spermatid over time, from initial commitment of the cell to a specific fate, to the fully functional differentiated cell.

Identifier: GO:0048515
Synonyms: spermatid cell differentiation
Parent terms: is a developmental process involved in reproduction; is a cellular process involved in reproduction in multicellular organism; is a cell differentiation; part of spermatogenesis
Child terms with annotated genes: spermatid development (126)
Aspect: biological process
Evidence codes: IEA electronic annotation

Genes annotated directly (3):
- VPS54 (VPS54 subunit of GARP complex): involved in, IEA
- NME5 (NME/NM23 family member 5): involved in, IEA
- RBM46 (RNA binding motif protein 46): involved in, IEA

Further genes annotated to more specific terms (125):
ABHD2, ACRBP, ACTL7A, ACTL9, ADAD2, ADGB, ADGRG2, AGFG1, AGFG2, ARMC12, ARMC2, ASB14, BRDT, BSP1, BSP3, BSP5, CABYR, CATSPER2, CATSPER3, CATSPER4, CATSPERB, CATSPERD, CATSPERE, CATSPERZ, CCDC146,
CCDC181, CCDC42, CCDC62, CCDC63, CCER1, CCIN, CEP131, CFAP157, CFAP20, CFAP206, CFAP43, CFAP53, CFAP58, CFAP61, CFAP97D1, CFTR, CHD5, CIB1, CYLC1, DDX25, DEFB1, DNAH1, DNAH12, DNAH3, DNAH7,
DPY19L2, DRC7, DRC9, EFCAB9, ELSPBP1, F1MJB9, FNDC3A, FNDC8, FXR1, GALNTL5, GARIN1A, GARIN1B, GK2, H2BC1, IFT81, IQCF1, IZUMO3, KAT5, KLC3, LOC100299268, LRRC46, MEIG1, MEIOC, NECTIN2, PCSK4,
PDCL2, PFN4, PIWIL1, PLD6, PLN, PRKACA, PRM1, PRM2, PSME4, RFX2, RIMBP3B, RNF8, ROPN1, ROPN1L, RSPH1, RSPH6A, SEH1L, SEPTIN12, SEPTIN14, SLC26A3, SPACA1, SPACDR, SPAG17, SPATA16, SPEF2,
SPEM1, SPICE1, SPINK2B, SPPL2C, SYCP3, TDRD5, TMPRSS12, TNP1, TNP2, TPGS1, TSSK1, TSSK2, TSSK3, TSSK4, TSSK6, TTC12, TTC21A, TTLL1, TUBG1, VDAC3, VPS13B, YIF1B, ZMYND12, ZMYND15, ZPBP2
